Organism: Homo sapiens
Source: Harmonizome dataset TargetScan Predicted Nonconserved microRNA Targets
Set type: microRNA
Association: target gene-microRNA associations predicted using nonconserved miRNA seed sequences
Measurement: association by computational motif search

Genes (709):
FGG, PTER, ZNF639, NFKB1, STARD3NL, BPNT2, STXBP6, USP22, TECRL, IL1A, NOTCH2NLA, GPR75-ASB3, RANBP17, C8orf34, PRSS35, IGBP1, RANBP3L, GPRIN3, FRAS1, SERTM1, OAS1, KRTAP4-2, NAA50, MORN4, PCDHB16,
MYL1, ADH5, NTN4, CPQ, E2F8, PDLIM5, FERMT2, BICD1, AGO3, NTF4, CCDC68, GRHPR, ZNF320, SAP30, ZWILCH, MYL2, NSUN7, RWDD3, NIBAN1, ASB3, ZNF557, CSN1S1, DNAH14, SIGLEC9, KRT222,
GRID2IP, PAGE4, BHMT, CLEC4E, HOMER1, TRIP11, PRMT6, C2orf42, KXD1, GOSR2, ZNF324, LRPPRC, OPA1, S100Z, CAMLG, CYP2C18, THUMPD1, DRAM2, DLD, KRTAP5-11, KLC4, EPPIN, VAX1, NXPH2, URI1,
BECN1, CCL18, CDK12, PIK3AP1, DIAPH3, CDC16, ABCF1, CXCR5, PAPPA, HOXA3, RPN2, ZNF493, ALOX5AP, TMED7-TICAM2, TSEN2, GALNT12, ANLN, ANKRA2, ITPK1, ADGRF3, PAFAH1B2, SANBR, ANKHD1, TICAM2, THEM5,
MFN2, CHST4, LYRM9, METTL14, OGFOD3, PSRC1, RNASEL, PIEZO2, PAK2, GRAMD1C, PTPMT1, SERPINA1, SRPRB, C4orf46, NUTM2D, RNF180, CNTF, ARHGAP25, TRMT10C, EPS15, SAP30BP, MORN3, C14orf119, IER3IP1, SCEL,
ZFYVE16, DSEL, CCNY, WDR49, IGF2BP3, FBXO10, OPRK1, CD84, SMAGP, ARMCX3, ERCC6, PMPCB, PRSS16, CCNG1, DENND1B, PVRIG, RHOG, TTC14, BMPER, SLC39A14, SETD9, FGFR1OP2, ZNF583, FLACC1, CLU,
LRRTM3, IFT57, CSNK1A1, KALRN, LHFPL6, TRIM33, SPA17, SNX18, FZD3, LDLRAP1, KRTAP12-1, SERPINB11, KMO, PXN, EDNRA, SEC24A, TAF5L, COX16, PFDN2, ZHX1, PTGER4, PRELID1, HDAC1, MRPL42, MAOA,
B4GALT6, ZNF26, CLEC1A, C1QTNF2, ATP11B, XPNPEP2, NUCB2, HAPSTR1, PKP2, GTF2H5, LHX2, ITGB8, SYNJ2BP-COX16, KRT10-AS1, RAB11A, RUNDC1, UBA6, EGR2, IFRD1, CCDC144A, SYCP2, LPIN1, EDF1, TTN, LPCAT2,
DIPK2B, HSPA1L, NOL4, AQP4, RNFT1, FBXO27, POU4F1, MEST, STAT1, SIGLEC12, TUBD1, CHST9, CD200R1, KRTAP12-2, AKAIN1, ZNF528, ASXL1, GYG1, DAZAP2, MRFAP1L1, RAB38, GALNT1, ZBTB7C, MIS18A, PHKA1,
ID4, C9orf57, KAT2A, CDKL2, NET1, OSGIN2, TBK1, LCE5A, ZNF551, PTGFR, SMAD2, SEC14L3, AEBP2, LURAP1L, RASGRP4, SBF2, ATF3, MRPL51, HLA-DPB1, SNTB1, SCRG1, MIER1, UNC45B, KLK3, TTPA,
AADACL3, DOK5, B3GALNT1, DCDC1, C17orf75, DAP3, UBR2, BTBD7, OGN, DIDO1, TRPC5OS, OTUD6A, TIA1, CD300LB, PSMA4, CNTNAP4, TMEM237, ZSWIM2, DHTKD1, PYCR2, DMP1, IBTK, TMEM26, CHORDC1, ZNF35,
ATP13A4, SLC35B3, SEC24B, CYTIP, FUCA1, OPHN1, PAICS, PODXL, SMS, HLX, SRSF8, MUC21, MACC1, SP140L, HOXB13, SLC7A6, SLITRK2, TFAP2C, RPIA, C15orf61, ARHGAP28, AICDA, KRTAP19-3, ANKDD1A, ERICH3,
RFLNB, STMND1, RPS6KL1, ATP2C1, STAT5A, SLC68A1, TNNT1, RTL5, SERPINE2, STXBP1, TMPRSS11BNL, PCNA, TTK, SMPD4, CD207, NRSN1, ARID2, NNAT, IFI44L, CDR2, RPEL1, PPM1B, USP9Y, ZSCAN23, RFTN2,
CLXN, FGFBP2, SSTR2, KCNS3, AMOTL1, LOC100130705, TDRD1, IQGAP2, NCR3LG1, GJB2, CDK19, SLC25A40, EIF1AY, PPP1CC, BEND2, GAPVD1, HACE1, SHLD1, SH3GLB1, PPP3R2, IYD, VMO1, THNSL2, TFPI, BCOR,
PTPRJ, CCDC174, MRPL15, SLC31A2, CLHC1, PEA15, MMP8, MMP13, FAM13C, NHSL1, UNC13A, HS6ST2, ZNF136, ZNF709, MYC, CPD, DEPP1, BRWD1, SRY, SCML2, OLIG3, CFAP69, KREMEN1, TDRKH, CWC15,
IFT38, PRORP, SEMA5A, THAP12, MOB4, AHI1, BMP2, LCOR, CLDN16, TEK, HSPE1-MOB4, BAG2, PLA2G5, HPS3, TMEM87A, WWP1, NT5C1B, TMED2, SP140, TSPYL4, ELANE, FBXL4, CSRNP1, GEN1, PGAM5,
SEC22B, PDS5B, SERTAD1, PRH2, VPS50, SPACA7, GORASP1, STXBP4, ADA, LOC401052, HDX, ARSB, CNTLN, BUB3, RPS26, TIAM2, LOC100129636, RNMT, SLC20A2, ATXN3, ALB, ADNP2, MS4A7, CRMP1, C1orf52,
ZNF100, EHBP1, MLH1, GIGYF2, DUOX1, MRPS17, LTA, MEF2A, TMX1, NF2, NAP1L5, PSTPIP2, TTPAL, CALD1, MEAF6, KRTAP9-9, SLC7A1, HMGN4, LAD1, UCHL3, SPIN4, GYG2, OMD, PXDC1, BCAT2,
NCKAP5, HMGB2, ARID3A, PSMA1, TRIM45, XPO1, KRTAP3-2, KCTD7, TMEM115, TOP2B, MMGT1, RAB10, LINGO4, ZKSCAN3, NAV2, MTMR7, CRISP3, GYS2, DIABLO, IQCB1, PRUNE2, VPS13B, FAM135B, ZNF33B, EVC,
USH2A, ESF1, LINGO1, C17orf78, RP2, PIGV, GFRAL, MROH9, GPR179, PTPN7, LRRK1, C2orf72, KNG1, LRRC31, RNF169, C8orf44, LYVE1, NOTCH3, SRL, PLPP6, FAM217B, FOXL2NB, TESPA1, LRRC2, AKR1E2,
CIITA, CCDC50, MRPS21, NOX4, PLSCR4, LRG1, ZNF341, SPOP, ERMN, AKAP19, CCDC127, CCN4, ARL4A, VPS13A, KRTAP6-3, TGFBR3, KIRREL3, XIRP2, DPH6, ATP6V1H, GPR176, TRAK2, COPS3, EPS8, HIF1AN,
CERS3, KAT7, GRIP1, GASK1A, EMCN, ITPR2, ERLIN2, FSTL5, KIF1B, ACLY, ADGRL1, HNRNPK, LINC03122, ARL4C, RNF7, ULBP1, RPTOR, CDK14, VPS29, KMT5B, TRRAP, ASXL3, GFOD1, KRCC1, PRKX,
ABL1, KGD4, DIP2C, DTX3, SSPN, NCBP1, ADNP, SH3BP5, PICK1, FAM47E, C22orf31, NHLH1, SLC9A6, PXYLP1, KRTAP7-1, ALPI, LY6K, MCMDC2, CD46, RGS7, WDR33, RSBN1L, SRXN1, CDCA2, CBX7,
BTN3A2, CXCL12, PARD3, VEZT, PDZK1, SMAD5, ERO1B, GPR158, JCAD, SLC24A3, ASCL4, CEP41, FJX1, WDHD1, TP53TG3B, SOX1, CCDC34, SPDYE3, ABTB3, ARFGEF1, ZNF80, HHEX, FBLN1, TP53TG3, NAA11,
KRT6C, PMCH, NSUN3, COMMD3-BMI1, SLC23A1, ZNF793, KTI12, PRR3, ZIK1, PLBD2, WASHC4, ZNF385B, CENPM, TUFT1, IQGAP1, COQ7, BMX, SPECC1, SMC2, ARPIN-AP3S2, FRZB, RAI14, TMEM132B, TTLL4, ARHGAP19,
STARD7, CCND1, AP3S2, PDE2A, ZNF527, TBX19, STAT3, TYK2, FAT3, SYNPO2, LAMP2, YPEL4, FBXO3, P2RY14, GCOM1, UBE2J2, GNL3, HEATR5A, CREBL2, EEIG1, GSPT2, UNC5CL, TMEM164, ANKRD53, C1orf216,
BMI1, RFC3, WNT2B, NLRP14, CDC27, SGCD, EPB41L1, CDC14A, SPIB, SEMA4D, FOXN2, WDR45B, AK1, POU3F2, NLRP1, ADGRF5, VSIG10L, CD33, EGLN3, PIK3R2, ZNF197, ONECUT2, POGLUT1, AP3M2, HP1BP3,
LYPD8, PTGES3, FARP1, ABHD16A, MTCP1, FOXJ2, MAP7D3, DCAF8, SPATA6, THAP6, MARS2, RAD51AP1, AKAP7, ADARB1, FBXW11, EID1, NBPF3, CYSTM1, ERC2, PRKAA2, IGFBP4, KLHL42, CRIP3, RSBN1, ETNK1,
ZNF746, ALG10B, BIRC3, DMKN, TNFAIP1, GIMAP4, GCHFR, TRIM4, REG3G

Set: hsa-miR-3919
Link: http://www.targetscan.org/cgi-bin/targetscan/vert_70/targetscan.cgi?mirg=hsa-miR-3919
